# Susceptibility to viral and mycobacterial infections due to STAT1 deficiency

Organism: Homo sapiens
Source: Orphanet rare diseases and associated genes

A rare, genetic, primary immunodeficiency due to a defect in innate immunity disorder characterized by impaired intracellular signaling from both type I and type II interferons, leading to early-onset, severe, life-threatening intracellular bacterial (typically mycobacteria) and viral (mainly herpes viruses) infections.

Associated genes (1):
- STAT1 (signal transducer and activator of transcription 1): disease-causing germline mutation(s), PMID:23403048 PMID:23534974 PMID:23541320

Identifier: ORPHA:391311
Parent terms: is a Genetic susceptibility to infections due to particular pathogens
